Organism: Homo sapiens
Source: Enrichr library lncHUB lncRNA Co-Expression
Set type: genes whose expression correlates most with the named gene across public RNA-seq samples
Resource: https://amp.pharm.mssm.edu/lnchub/

Genes (100):
TMEM203, ALKBH6, TRAPPC6A, TMEM42, MIX23, GCAT, MRPL53, MRPL24, DPM3, ABHD1, BOLA1, POLR2H, ALG3, SMIM26, NCBP2AS2, TMEM14A, METTL23, CHCHD5, SWI5, SMUG1, MRPL40, ETFB, MRPS24, YBEY, NDUFB5,
MRPS26, C2orf68, ZNF691, RPL35A, OCEL1, PEX39, DNAJC19, SELENOO, DDT, HSD17B8, C11orf71, PRADC1, ZNHIT1, SDHAF1, CCDC142, MGMT, TRPT1, DGCR6L, SIRT5, ACOT13, OXLD1, NDUFB7, CNBD2, SURF1, HSCB,
MMAB, TPRA1, TEN1-CDK3, LSG1, PFDN6, MRPL47, TMCO6, HDDC3, RNF7, RNF181, UQCC3, ZMAT5, DCXR, TMEM256, TZMP1, XTBD1, EEFSEC, ARL16, PCYT2, COA6, TMEM223, RFNG, CDPF1, MTX1, PARL,
WDR53, CENPX, LAMTOR4, USE1, C19orf73, MRPL58, MRPL55, NDUFB1, NDUFA2, COA4, NDUFAF8, DDTL, POP5, TEN1, GEMIN6, FMC1, URGCP-MRPS24, ANAPC11, CCS, ATP5MC1, HINT2, TACO1, SPATA24, RFC4, RPP25L

Gene list: TMEM44-AS1
